Transcription factor: PAX4 (paired box 4)
Species: Homo sapiens
Database: ChEA3 tissue library, heart
Content: genes co-expressed with the factor in samples of this tissue

Co-expressed genes (300):
TMEM225, OR10A2, OR2BH1P, AC009506.2, RP11-529G21.3, MOS, RBMX2P1, OR4A1P, MRPS33P4, ZBTB8OSP1, POTEB, OR7E109P, MTND6P2, RP11-420O16.2, RP11-132G19.3, AK4P4, AC103564.6, DNAJC8P1, HMGB1P44, RP11-777B9.1, OR4A7P, TNP2, AC104297.1, CTC-278L1.1, RP11-480D4.4,
RP11-411G7.2, NUTF2P5, USP17L3, FUCA1P1, METTL15P3, LL0XNC01-39B3.1, ARF4P1, RP11-751L19.1, GLRX3P2, RP11-136F16.2, SUMO2P3, MTCO1P19, AKIRIN1P2, TAS2R9, MTCO3P42, NPM1P2, CHTF8P1, RP11-720N19.1, KCTD9P5, OR56B2, SPATA31D3, RP11-25H11.1, CXADRP2, AC083862.6, APOOP5,
AMD1P2, SPATA31D4, PRB4, RPS17P1, CYP11B1, RP11-1174L13.2, GS1-257G1.1, ARB2BP, RPS3AP40, EIF5P1, RP11-802O23.4, RP5-1053E7.3, OR52B6, C1GALT1P2, NOL8P1, SUMO2P7, FNTAP1, SSX2, ATP5PBP6, RP11-1109M24.14, CBX3P1, VPS35P1, KRTAP4-16, RP11-170N16.2, DPRXP1,
RP11-384B12.2, MTND2P26, RP4-591B8.2, ZNF705G, RPL29P22, MTCYBP32, RP11-521F1.1, TSPY7P, MTCYBP3, RP11-57B24.1, RPSAP55, RPL17P44, RP11-206F17.2, EIF4BP8, HNRNPA1P63, IFIT1P1, RP11-778J16.2, AP000281.1, KRT18P58, AC017078.1, RP11-447H19.3, RP11-700P18.1, RP11-3D23.1, RP11-84H6.1, RP11-134K13.2,
RP11-106E7.1, FOSL1P1, OR52N5, POM121L14P, RP11-819M15.1, HSPA8P19, RP11-307L3.2, THAP12P3, RPS27AP1, AC125238.2, RP11-114F3.2, YBX1P4, RP11-367J7.4, HSPD1P16, RPL19P14, ST13P19, WDR82P1, RP11-305B6.1, RP1-169K13.3, RP11-241J12.3, RP11-432F4.2, RP11-47G4.1, ZNF355P, PTTG3P, SETP22,
RP11-777J24.1, RP11-478C1.8, SNRPEP6, RP11-18M17.1, RP11-754I20.3, RP11-558O12.1, NHP2P2, AC016894.1, GOLGA6L2, OPRPN, RP11-90H3.1, RP11-126O22.5, AP000357.4, SETP4, RPL12P2, AC093850.1, RP11-548K12.10, MTND6P18, RPL7P44, HNRNPA1P1, HNRNPA1P42, PRB1, MTCO1P17, MTATP6P15, IGKV1OR-2,
BLZF2P, CTD-2090I13.3, RP11-340I6.6, MTCO2P15, RPL3P10, RP11-701I24.1, AC002310.17, AC078899.1, RP11-956A19.1, NPM1P48, RPL23AP95, SPATA2P1, RP11-445J14.1, IL6STP1, RP5-933K21.2, CYLC2, RPS3AP4, OLA1P1, RP11-451F14.1, MAPRE1P1, MTND5P25, KRT18P48, L34079.2, PATE3, MTND1P36,
ATP1B3P1, PPIAP6, AC098826.4, MAP1LC3P, AC020983.5, BNIP3P4, R3HDM2P1, HSPD1P10, RP1-232L22__B.1, SLC10A2, RPS4XP15, HNRNPA3P10, CTC-559E9.13, RPS17P13, RP4-775C13.1, HNRNPA3P11, RP11-466F5.3, RP11-111F16.2, TNPO1P3, LYPLA1P3, RP5-882O7.4, AC108868.3, RPL17P43, RPL12P44, PRAMEF1,
ESX1, CASKP1, API5P1, AC092610.12, FNTAP2, AC007790.4, CAP1P2, RP11-525G12.1, CYCSP45, RPL23AP39, SUMO2P1, CTC-441N14.4, MTND4P16, RPL17P33, NXPE4, SEPTIN14P12, HNRNPA1P50, NPM1P5, RPS23P8, OR6X1, TMEM256P2, ZNF962P, RPL23AP83, RP11-613H2.2, GAPDHP59,
NPM1P38, ERVFRD-3, DDX18P5, AC073109.2, RP11-252I14.1, RBMY2FP, ENTR1P2, SOCS5P5, RPL21P120, SERBP1P1, ADGRG4, BCAP31P1, RPL15P20, RPS26P47, RPL7P27, RP11-19G24.1, MUC15, RP11-137N23.1, RPL7P18, RP11-548K12.1, RP11-92K2.2, RP13-210D15.8, RPSAP45, CFAP126, RPL26P19,
TNFSF18, VDAC1P11, PPIAP13, YWHAEP5, ALG1L10P, HNRNPA1P10, AC083873.4, RPL9P32, RP11-1134I14.2, RPS3AP32, RP11-157L3.11, PPIAP15, TCP1P1, PPIAP11, SCOCP1, RP11-546B8.5, RP4-814D15.2, RP1-191J18.65, YWHAZP5, RP11-640N20.8, GS1-44D20.1, RPEP1, ZBTB8OSP2, MTND4P23, RP11-775J23.2,
GAPDHP24, RP11-173A8.2, PSMC1P2, RPL21P127, HHIP, CTC-303L1.1, HSPA8P16, HNRNPA1P25, RPL29P11, HAUS6P3, EIF3IP1, NPM1P21, CACYBPP2, XPOTP1, TAF9BP1, RPL21P28, RP11-126O22.6, RCN1P1, RP11-460N11.2, HTR5BP, CTA-85E5.6, RP11-367G18.2, RPL34P6, RP11-671E7.1, AC018463.5
